# transferase activity, transferring phosphorus-containing groups

Organism: Xenopus tropicalis
Source: Gene Ontology annotations
Aspect: molecular function
Further genes annotated only to more specific terms: 1179
Evidence codes: IEA electronic annotation

Catalysis of the transfer of a phosphorus-containing group from one compound (donor) to another (acceptor).

Genes annotated directly: enables, IEA (11):
uap1, ckb, fpgt, fpgtl, uap1l1, ckm, gnptab, fcsk, cds2, pigo, ckmt1b

Identifier: GO:0016772
Parent terms: is a transferase activity
Child terms with annotated genes: kinase activity (1051); phosphotransferase activity, alcohol group as acceptor (1010); phosphotransferase activity, carboxyl group as acceptor (2); phosphotransferase activity, nitrogenous group as acceptor (3); phosphotransferase activity, phosphate group as acceptor (30); diphosphotransferase activity (4); nucleotidyltransferase activity (110); phosphotransferase activity, for other substituted phosphate groups (23); phosphotransferase activity, paired acceptors (2)
